Organism: Bos taurus
Source: Gene Ontology annotations
Aspect: cellular component
Evidence codes: IBA biological aspect of ancestor; IEA electronic annotation; ISS sequence or structural similarity

Genes annotated directly (2):
- ENY2 (ENY2 transcription and export complex 2 subunit): part of, ISS; IBA; IEA
- ATXN7L3 (ataxin 7 like 3): part of, IEA

GO term: DUBm complex
A protein complex that forms part of SAGA-type complexes SAGA and SLIK, and mediates deubiquitination of histone H2B. In S. cerevisiae, the DUBm consists of the proteins Ubp8p, Sgf11p, Sus1p, and Sgf73p.
Identifier: GO:0071819
Synonyms: deubiquitinating module; deubiquitination module
Parent terms: is a nuclear protein-containing complex
